Organism: Arabidopsis thaliana
Source: Plant Cistrome DAP-seq (O'Malley et al. 2016)
Assay: DAP-seq on native, methylated leaf genomic DNA
Peaks: 2666
Target rule: peak summit from 1,000 bp upstream to 200 bp downstream of the gene start

Genes with a peak near their start (863):
4CL1, 4CL2, 4CL3, ABA4, ABCC7, ABCG2, ABCG23, ABCG26, ABCI19, ACLA-3, ACLB-1, ACR6, ADK1, ADSS, ADT1, ADT4, ADT5, ADT6, AER, AGP10, AGP11, AGP19, AGP2, AGP21, AGP40,
AGP9, AGY1, ALDH10A9, ALDH2B7, ALDH3H1, ALDH3I1, ALKBH2, AO1, AOP3, APG2, APK, APR1, APX1, ARAC5, ARR3, ARR7, ASP5, AT1G01350, AT1G01570, AT1G01710, AT1G01880, AT1G01890, AT1G02210, AT1G03830, AT1G04300,
AT1G04670, AT1G05136, AT1G05562, AT1G05925, AT1G06000, AT1G06010, AT1G06340, AT1G06550, AT1G06560, AT1G07450, AT1G07460, AT1G07520, AT1G07885, AT1G09130, AT1G09500, AT1G11230, AT1G11360, AT1G11440, AT1G11785, AT1G12000, AT1G12180, AT1G12230, AT1G12451, AT1G12460, AT1G12650,
AT1G14170, AT1G14430, AT1G15120, AT1G15200, AT1G16180, AT1G16310, AT1G16350, AT1G19190, AT1G20290, AT1G20490, AT1G20680, AT1G20770, AT1G21440, AT1G21475, AT1G22410, AT1G22470, AT1G23590, AT1G23640, AT1G23650, AT1G24030, AT1G24267, AT1G24360, AT1G24430, AT1G24600, AT1G25530,
AT1G26160, AT1G26815, AT1G27260, AT1G27900, AT1G28400, AT1G28610, AT1G28680, AT1G28815, AT1G29025, AT1G29070, AT1G29370, AT1G29380, AT1G29500, AT1G29880, AT1G30300, AT1G30475, AT1G31310, AT1G31710, AT1G32290, AT1G33080, AT1G33170, AT1G33709, AT1G33710, AT1G35180, AT1G35181,
AT1G35830, AT1G36675, AT1G42120, AT1G44191, AT1G44970, AT1G44990, AT1G47480, AT1G47970, AT1G48570, AT1G48830, AT1G48860, AT1G48990, AT1G49650, AT1G50691, AT1G52565, AT1G52630, AT1G53780, AT1G55090, AT1G55210, AT1G58170, AT1G62333, AT1G63100, AT1G63230, AT1G63290, AT1G64510,
AT1G65230, AT1G66553, AT1G66810, AT1G66820, AT1G67700, AT1G68850, AT1G69080, AT1G69150, AT1G71170, AT1G71691, AT1G72240, AT1G72410, AT1G73240, AT1G74060, AT1G74360, AT1G74570, AT1G75150, AT1G75160, AT1G75163, AT1G75166, AT1G75180, AT1G75190, AT1G75290, AT1G76065, AT1G76070,
AT1G76240, AT1G76550, AT1G77500, AT1G78560, AT1G78990, AT1G80360, AT2G01023, AT2G02960, AT2G03505, AT2G04400, AT2G06845, AT2G08986, AT2G10975, AT2G13422, AT2G13950, AT2G14255, AT2G14692, AT2G14860, AT2G14870, AT2G16760, AT2G17630, AT2G18890, AT2G18917, AT2G21200, AT2G21340,
AT2G21480, AT2G21630, AT2G22420, AT2G22807, AT2G22890, AT2G22905, AT2G22930, AT2G22960, AT2G24700, AT2G25970, AT2G29040, AT2G29210, AT2G29600, AT2G29628, AT2G29710, AT2G30680, AT2G30850, AT2G31040, AT2G32090, AT2G33850, AT2G34100, AT2G35120, AT2G35750, AT2G35760, AT2G36210,
AT2G36290, AT2G36295, AT2G36881, AT2G37900, AT2G38600, AT2G38780, AT2G40113, AT2G41170, AT2G42690, AT2G42700, AT2G43390, AT2G43420, AT2G43630, AT2G43745, AT2G43770, AT2G43800, AT2G44300, AT2G44304, AT2G44310, AT2G44380, AT2G44730, AT2G44735, AT2G45290, AT2G45300, AT2G45620,
AT2G45910, AT2G46320, AT2G46550, AT2G47530, AT3G01705, AT3G01980, AT3G02360, AT3G02670, AT3G02880, AT3G04220, AT3G04550, AT3G04590, AT3G04780, AT3G05725, AT3G06105, AT3G06390, AT3G07290, AT3G08630, AT3G08890, AT3G09980, AT3G10840, AT3G10845, AT3G11100, AT3G11285, AT3G11490,
AT3G11810, AT3G12900, AT3G13590, AT3G13840, AT3G14100, AT3G15010, AT3G17130, AT3G17400, AT3G17998, AT3G18950, AT3G19360, AT3G20850, AT3G20898, AT3G21781, AT3G22121, AT3G22142, AT3G22150, AT3G22540, AT3G22600, AT3G22620, AT3G23570, AT3G23750, AT3G24518, AT3G27570, AT3G28440,
AT3G28460, AT3G28720, AT3G28750, AT3G29305, AT3G29310, AT3G29630, AT3G43280, AT3G43290, AT3G44765, AT3G45490, AT3G46170, AT3G46650, AT3G46658, AT3G47070, AT3G48020, AT3G48180, AT3G48840, AT3G49320, AT3G49330, AT3G49450, AT3G49645, AT3G51135, AT3G51230, AT3G52220, AT3G52230,
AT3G52765, AT3G52790, AT3G54085, AT3G54580, AT3G54680, AT3G55060, AT3G55070, AT3G55735, AT3G57250, AT3G57500, AT3G57620, AT3G59880, AT3G60075, AT3G60110, AT3G60560, AT3G61980, AT3G62180, AT3G62580, AT3G63445, AT3G66652, AT4G00695, AT4G02760, AT4G04750, AT4G09810, AT4G10820,
AT4G11680, AT4G11690, AT4G12220, AT4G12230, AT4G13450, AT4G13820, AT4G13918, AT4G15120, AT4G15820, AT4G16330, AT4G17810, AT4G18690, AT4G19420, AT4G19980, AT4G20040, AT4G20390, AT4G21620, AT4G21630, AT4G21640, AT4G22110, AT4G22320, AT4G22753, AT4G23120, AT4G24070, AT4G24130,
AT4G24810, AT4G25690, AT4G25692, AT4G25707, AT4G26980, AT4G27130, AT4G27570, AT4G28450, AT4G28460, AT4G29020, AT4G29970, AT4G32140, AT4G32230, AT4G32285, AT4G32470, AT4G35080, AT4G35170, AT4G35880, AT4G36648, AT4G36808, AT4G36945, AT4G38710, AT4G38940, AT4G38980, AT4G39530,
AT4G39550, AT4G39753, AT4G39756, AT4G39955, AT4G39970, AT4G40045, AT4G40085, AT5G01020, AT5G01849, AT5G01850, AT5G02580, AT5G02815, AT5G04020, AT5G05240, AT5G05640, AT5G05985, AT5G06450, AT5G07400, AT5G08300, AT5G10160, AT5G10740, AT5G12300, AT5G13720, AT5G13900, AT5G14150,
AT5G14160, AT5G14360, AT5G14410, AT5G14970, AT5G14980, AT5G14990, AT5G15200, AT5G15870, AT5G15880, AT5G16330, AT5G16740, AT5G16920, AT5G17010, AT5G17090, AT5G17160, AT5G17210, AT5G19060, AT5G19290, AT5G19440, AT5G19485, AT5G20700, AT5G23180, AT5G24640, AT5G24650, AT5G24760,
AT5G25230, AT5G26730, AT5G26731, AT5G26960, AT5G27889, AT5G27890, AT5G35100, AT5G35380, AT5G35480, AT5G39410, AT5G40000, AT5G40500, AT5G40570, AT5G41670, AT5G41675, AT5G41680, AT5G41690, AT5G42060, AT5G42232, AT5G42310, AT5G42510, AT5G42830, AT5G43175, AT5G43930, AT5G44720,
AT5G46810, AT5G47210, AT5G47250, AT5G47260, AT5G47360, AT5G47530, AT5G49860, AT5G49900, AT5G50360, AT5G50370, AT5G50990, AT5G51530, AT5G51920, AT5G51950, AT5G53150, AT5G53990, AT5G55340, AT5G55830, AT5G56770, AT5G58000, AT5G58150, AT5G58160, AT5G59460, AT5G59470, AT5G59770,
AT5G60000, AT5G60010, AT5G60060, AT5G61510, AT5G62210, AT5G62780, AT5G63480, AT5G64270, AT5G64401, AT5G66120, AT5G66480, AT5G66490, AT5G67455, ATA1, ATCAD4, ATKDSA2, ATM2, ATMS1, ATN1, ATR2, ATRAD17, ATU2AF65A, AVP1, BAM5, BCAT-1,
BCAT4, BCE2, BGLU46, BIN4, BIO1, BOU, BPM2, BTF3, BZIP17, BZIP27, C4H, CAB1, CAD5, CAM9, CB5-B, CBL, CBR, CCD1, CCD7, CCoAOMT1, CCR1, CCS, cdc2cAt, CDF1, CER4,
CHIL, CHR11, CHX21, CHX25, cICDH, CKS, CLUB, CM1, CNGC16, COQ3, CP12-3, CP29, cpHsc70-2, CPI1, CPK33, cPT9, CRK1, CRK32, CRL2, CRLK2, CSA1, CSR1, CUE1, CYCD7;1, CYCP3;2,
CYP704B1, CYP705A1, CYP705A6, CYP71A28, CYP721A1, CYP83A1, CYP98A3, CYSC1, ddf2, DET1, DFB, DFR, DHNAT1, DHS1, DIR6, DJ1F, DML2, DOX1, DPBF2, DRL1, DSK2, DUF7, EDA4, EDA9, EIF3E,
EIF4G, EMB1080, EMB1135, EMB1144, EMB2271, EMB2745, EMB2762, EMB2765, EMB3111, EMB3119, ERD15, ERD9, ERF71, ERF9, ETFQO, EXO70D3, EXO70F1, F3H, FAD3, FD3, FER, FKF1, FLA9, FQR1, FRA1,
FRS1, G18F, G2484-1, G6PD4, G6PD6, GILP, GLDP2, GLN1;4, GLP5, GRF12, GRX480, GRXC1, GSA2, GSH2, GSTF9, GSTU20, GulLO1, GUN1, GUT2, HCT, HISN6B, HOG1, HOL2, HON5, HSL2,
HSP23.6-MITO, HTH, IAGLU, ILL6, IMPA-7, IMS1, IPK1, iqd17, IQD25, IRX3, J20, KAT5, KCS10, KCS7, KNAT3, KUP5, LBD38, LCL1, LCR12, LCV3, LHCB2.1, LIN2, LOG5, LP1, LPLAT1,
LPR1, LRP1, LSH1, LSH7, LUL3, LYK5, LysoPL2, MAC3B, MAMI, MAPKKK18, MAPR3, MAT3, MEE20, MEE32, MFDX2, MFP2, MIR171b, MIR171c, MIR835, MIR869, MIRO3, MKP2, MLP423, MLS, MMZ1,
MS2, MSS1, MTHFR1, MTHFR2, MTO3, MYB3, MYB33, MYB4, MYB56, MYB7, MYB84, MYB89, NAC006, NAC096, NET1A, NF-YA6, NF-YC1, NF-YC4, NHL3, NIP2;1, NIP7;1, NPC5, NRT2.3, NRT2.6, NTT1,
OFP5, ORC1B, P5CS1, PAL1, PAL2, PAL4, PAP25, PARP2, PD1, PDLP1, PDLP7, PEX1, PGSIP3, PHO2, PHOS32, PHT2;1, PHT4;2, PIL6, PIP2;5, PMEPCRF, PMI1, PNC1, PP2-A4, PP2-B14, PPa5,
PRA1.A2, PRA1.C, PRA1.G2, PRK, PRK1, PROPEP3, PRP1, PRP39-2, PRP4, PSAD-1, PSAG, PSAT, PSD3, PSK2, PUP3, PUP8, PYR6, QWRF7, RAD52-2, RALFL24, RAN4, RARE1, RBOHA, REV3, RGTA1,
RHA3B, RHM1, RHS8, RKL1, RNR2A, ROP1, RPN10, RRP41, RTFL15, RUS6, RWA4, RWP1, RXF26, SAC52, SAM-2, SAM1, SAPX, SAUL1, SBP2, SBTI1.1, SCL30, scpl10, scpl29, SDG35, SESA1,
SGB1, SHM4, SHS1, SK2, SKP2B, SMT1, SMT2, SNOR108, SOT16, SOT17, ST4B, STP12, SUT4, SUVR2, SYP61, TBL33, Tic20-IV, TIL1, TLP1, TO2, TOC120, TPD1, TPR14, TPX1, TRA2,
TRM14, TRP1, TSB1, TSB2, TT2, TT4, U6acat, UAP56a, UBA 2, UBC8, UBQ9, UCC1, UGT73B4, UGT74D1, UGT78D1, UGT85A7, UGT89B1, ULI3, VAMP725, VPS60.1, VRN1, VSR2, WAG1, WAK4, WDR5b,
WIN2, WLIM2b, WNK4, WPP1, XBAT34, XPL1, XTH24, XTR6, YLS2, YLS5, ZFP1, ZFP8, ZIP3

Regulon: MYB63 binding targets
Family: MYB
Product: myb domain protein 63
GEO sample: GSM1925465
